# positive regulation of oocyte maturation

Organism: Canis lupus familiaris
Source: Gene Ontology annotations
Aspect: biological process
Evidence codes: IEA electronic annotation

Any process that activates or increases the frequency, rate or extent of oocyte maturation.

Genes annotated directly (1):
- BNC1 (basonuclin zinc finger protein 1): involved in, IEA

Identifier: GO:1900195
Synonyms: up regulation of oocyte maturation; up-regulation of oocyte maturation; upregulation of oocyte maturation
Parent terms: is a regulation of oocyte maturation; is a positive regulation of cell maturation; is a positive regulation of reproductive process
Regulates: positively regulates oocyte maturation
